# CATALYTIC STEP 2 SPLICEOSOME

Organism: Homo sapiens
Source: Enrichr library COMPARTMENTS Curated 2025
Set type: proteins located in a subcellular compartment
Resource: https://compartments.jensenlab.org/Search

Genes (88):
- SNW1 (SNW domain containing 1)
- MTREX (Mtr4 exosome RNA helicase)
- SF3B1 (splicing factor 3b subunit 1)
- SRRM1 (serine and arginine repetitive matrix 1)
- SLU7 (spliceosome associated SLU7)
- PPIE (peptidylprolyl isomerase E)
- HNRNPR (heterogeneous nuclear ribonucleoprotein R)
- HNRNPM (heterogeneous nuclear ribonucleoprotein M)
- SNRPN (small nuclear ribonucleoprotein polypeptide N)
- HNRNPH1 (heterogeneous nuclear ribonucleoprotein H1)
- ZCCHC8 (zinc finger CCHC-type containing 8)
- PRPF19 (pre-mRNA processing factor 19)
- SNRPF (small nuclear ribonucleoprotein polypeptide F)
- SNRPA1 (small nuclear ribonucleoprotein polypeptide A')
- CWC15 (CWC15 spliceosome associated protein)
- SNRNP200 (small nuclear ribonucleoprotein U5 subunit 200)
- SRRM2 (serine/arginine repetitive matrix 2)
- SART1 (spliceosome associated factor 1, recruiter of U4/U6.U5 tri-snRNP)
- HNRNPA3 (heterogeneous nuclear ribonucleoprotein A3)
- BUD31 (BUD31 spliceosome associated protein)
- SNRPG (small nuclear ribonucleoprotein polypeptide G)
- SF3A3 (splicing factor 3a subunit 3)
- SNRPB (small nuclear ribonucleoprotein polypeptides B and B1)
- GPATCH1 (G-patch domain containing 1)
- CDC5L (cell division cycle 5 like)
- MAGOHB (mago homolog B, exon junction complex subunit)
- DHX35 (DEAH-box helicase 35)
- HNRNPK (heterogeneous nuclear ribonucleoprotein K)
- HNRNPA1L2 (heterogeneous nuclear ribonucleoprotein A1 like 2)
- DDX23 (DEAD-box helicase 23)
- HNRNPA1 (heterogeneous nuclear ribonucleoprotein A1)
- LSM2 (LSM2 homolog, U6 small nuclear RNA and mRNA degradation associated)
- HNRNPA2B1 (heterogeneous nuclear ribonucleoprotein A2/B1)
- PPIL1 (peptidylprolyl isomerase like 1)
- PABPC1 (poly(A) binding protein cytoplasmic 1)
- PPIL3 (peptidylprolyl isomerase like 3)
- LSM3 (LSM3 homolog, U6 small nuclear RNA and mRNA degradation associated)
- SF3B2 (splicing factor 3b subunit 2)
- CRNKL1 (crooked neck pre-mRNA splicing factor 1)
- RBM44 (RNA binding motif protein 44)
- DHX38 (DEAH-box helicase 38)
- U2AF1 (U2 small nuclear RNA auxiliary factor 1)
- FRG1 (FSHD region gene 1)
- SYNCRIP (synaptotagmin binding cytoplasmic RNA interacting protein)
- EFTUD2 (elongation factor Tu GTP binding domain containing 2)
- PPIL2 (peptidylprolyl isomerase like 2)
- CACTIN (cactin, spliceosome C complex subunit)
- TFIP11 (tuftelin interacting protein 11)
- SRSF1 (serine and arginine rich splicing factor 1)
- HNRNPC (heterogeneous nuclear ribonucleoprotein C)
- RALY (RALY heterogeneous nuclear ribonucleoprotein)
- SNRPD2 (small nuclear ribonucleoprotein D2 polypeptide)
- PRP4K (pre-mRNA processing factor kinase PRP4K)
- SNRPB2 (small nuclear ribonucleoprotein polypeptide B2)
- HNRNPA1L3 (heterogeneous nuclear ribonucleoprotein A1 like 3)
- HNRNPU (heterogeneous nuclear ribonucleoprotein U)
- CWC27 (CWC27 spliceosome associated cyclophilin)
- ESS2 (ess-2 spliceosome associated protein)
- SF3B3 (splicing factor 3b subunit 3)
- DDX41 (DEAD-box helicase 41)
- HNRNPF (heterogeneous nuclear ribonucleoprotein F)
- SYF2 (SYF2 pre-mRNA splicing factor)
- SNRNP40 (small nuclear ribonucleoprotein U5 subunit 40)
- RBM22 (RNA binding motif protein 22)
- PNN (pinin, desmosome associated protein)
- DDX5 (DEAD-box helicase 5)
- RBMX (RNA binding motif protein X-linked)
- ALYREF (Aly/REF export factor)
- PPWD1 (peptidylprolyl isomerase domain and WD repeat containing 1)
- SNRPE (small nuclear ribonucleoprotein polypeptide E)
- SF3A1 (splicing factor 3a subunit 1)
- SNRPD3 (small nuclear ribonucleoprotein D3 polypeptide)
- ISY1-RAB43 (ISY1-RAB43 readthrough)
- CDC40 (cell division cycle 40)
- AQR (aquarius intron-binding spliceosomal factor)
- PLRG1 (pleiotropic regulator 1)
- EIF4A3 (eukaryotic translation initiation factor 4A3)
- BCAS2 (BCAS2 pre-mRNA processing factor)
- PRPF6 (pre-mRNA processing factor 6)
- DHX8 (DEAH-box helicase 8)
- WDR83 (WD repeat domain 83)
- RBM8A (RNA binding motif protein 8A)
- CWC22 (CWC22 spliceosome associated protein)
- XAB2 (XPA binding protein 2)
- SF3A2 (splicing factor 3a subunit 2)
- PRPF8 (pre-mRNA processing factor 8)
- SF3B6 (splicing factor 3b subunit 6)
- LSM7 (LSM7 homolog, U6 small nuclear RNA and mRNA degradation associated)
